CTCF_Caco-2_hg19_2 (part 3 of 3)
Homo sapiens, Harmonizome dataset ENCODE Transcription Factor Binding Site Profiles

Set type: transcription factor binding site profile
Association: gene-transcription factor binding site profile associations by binding of transcription factor near transcription start site of gene in cell line
Measurement: transcription factor DNA-binding by ChIP-seq

Genes, continued:
APBB1, ZMYND8, GTF2H1, CACNA1H, DAZAP2, CDK9, TSKU, TMEM200B, PTPN9, APPBP2, CSNK1A1, TFAM, TMEM242, BCL7B, PNRC2, DTX2, TMEM141, MTCH2, CCN1, CIART, ZC3HAV1L, TMEM192, LOC100505666, MRPL4, TRAPPC8,
SLC22A11, KIRREL1, SLC6A9, RDH10, APOA1, PAIP2, PSMF1, RNF123, AGBL2, PRKCH, PTBP1, MRM1, WNT5A, RPS6KA2, RWDD3, ZNF675, NTRK3, FBXO38, SLC25A21, UBTD1, VPS8, AIFM2, HIF1AN, CTRL, ABHD17C,
NT5E, CLTA, SAMD10, DIAPH2, ANKRD50, GINS4, DUSP4, FRS2, GALR2, KLHL7, STMN1, MED22, PPP6R2, PRDM6, PCGF5, PPDPF, MRGPRG-AS1, STK38L, UNC13D, MIR125B1, AMOTL1, TMEM260, HIGD2B, UST, ANKRD52,
KAZALD1, HOTAIRM1, RBM4, MAT2A, P3H2, CCDC6, NUDT16L2P, PRMT2IP, FCSK, FCHO2, SEPTIN10, SERPINI1, PXMP2, TMX2, CDK5RAP3, DNAJC12, SLC2A10, ZHX2, SPHK2, P4HTM, LOC344967, ROM1, NOAZFP, ATP7B, PTPRN2,
CLOCK, PHOSPHO2-KLHL23, PTDSS2, PER2, ABCA1, USP48, RBM43, PGAP3, GALR3, SRD5A3, MCF2L-AS1, GNAS, TTC13, HERC5, B4GALT6, POLR2J3, F2R, COL12A1, LSR, ITPKA, MACROH2A2, SLC16A5, PLAGL2, AGT, CASP3,
ADAMTS8, CRCT1, DMXL2, MDGA1, TELO2, PURA, CARINH, RNF146, NDUFB10, DRD1, CXCL3, SLCO4C1, IFITM5, CARMN, TTC31, ITM2C, APBA1, LINC00226, NALF2, FLT3LG, MIR4515, KLRC4-KLRK1, STEAP3, EPHA1, DPH1,
AQP7, SCARA5, JAK2, RIBC2, SNORD30, SLC40A1, PAPOLA, TCAF1, MED12L, CSRP2, SRBD1, SEMA6B, PDS5A, GUCD1, ITGA8, NEAT1, PA2G4, PRSS12, PATZ1, PSMA1, OXT, IL18, TSR2, CREB3L1, WWP2,
CAPN13, CUL7, XDH, USP38, ANKRD2, B2M, TLCD1, YPEL2, BLOC1S4, PHLPP1, CD14, PRICKLE3, RRP9, RBM26, CACNA1C, WDR3, MED13L, STON1, LOC154449, TMCC3, GLG1, MIR3939, AP4B1, MUCL1, CYP27B1,
VMA22, GALNS, PEX11G, RFPL3, RNF150, SMAGP, SEBOX, OR7E91P, MYRIP, MRGPRG, BDH2, THNSL1, DENND5B, B3GNT9, CGAS, HAR1A, RBM33, COMTD1, SERINC3, NHERF1, HCN3, COPS8, MIR3185, GPRASP2, GTF3C4,
ING4, MKX, AHSA1, SPATA31E1, ZNF768, MAP7, POLM, SDK1, STARD3, MYO6, AURKA, SREBF2, ZBTB44, LOC648691, POLR2J, TMEM120B, COG1, HACL2, SMUG1, AVPR1B, UBE2O, RPAP3, TOM1L2, MIR4652, SLC9A5,
MYO1H, DCLRE1C, LRFN2, APOBEC3C, USP15, RGS9BP, C5orf15, XPNPEP3, MECOM, GDF15, GSTA4, ERC2, KIAA0513, CHGB, HCG25, FJX1, GEMIN6, HFE, DEDD, TRIP6, C1orf115, CLN6, MIR4274, MYC, DIAPH3,
RASGRP1, SPATA20, OSBPL11, SLIRP, VPS72, SYTL2, MFSD12, CRIM1, ZNF473, ANGEL1, RMRP, TBC1D4, MEGF8, RRS1, ANKRD30BL, PCM1, CDH24, MIR1306, CROCC, LSS, MIR3609, ZNF827, EIF4EBP1, PLXNC1, BIRC6,
POLA1, ZNF335, CENPS, MIR638, ATXN2L, FAM43A, SLC60A2, PCDHGB2, CAMTA2, LEMD1, HS3ST1, TYMSOS, TASOR, FBXL17, NCS1, CEP19, IMPA2, FAM234B, AGFG1, BAZ2A, RASSF3, ARMC6, HSPH1, TNFRSF19, IL12A,
CAPZA3, GLOD5, CIRSR, LIN52, SUMO1, MIR484, TMBIM1, EXD1, APRT, PDGFRB, SHOC2, LOC286190, INKA2, MIR193A, DICER1-AS1, SAR1B, P4HA1, AARS2, UBB, RBM24, USP42, ZNF594, MPZL1, MOB3B, NFE2L3,
DCAF5, HCRT, PIGC, MIR148A, NUAK2, C5orf22, MAP4K2, DHRS13, NT5DC3, MIR375, HLCS, DALRD3, ATP2C2, TGFBRAP1, MYOG, HEBP1, RPL36A, RAI1, SGTA, PDLIM7, INF2, MTG1, ZSCAN21, MED4, HSBP1L1,
PCSK6, NR4A2, DTNBP1, TRIAP1, LOC440600, PSMA7, TADA1, WWC2, LAPTM4A, LOC100133286, TMEM9B, HAX1, CHRAC1, MYBPC2, ZNF767P, COLGALT1, YWHAH, TPM1, TPT1, RBM19, KLHL12, ADAP1, CYB561, SNRPG, DCP1B,
SLC25A1, GALNT14, CEP57L1, COPZ2, ATXN1, RAB5IF, SMARCA1, ZNFX1, ARHGEF26-AS1, RNF216P1, SSTR5, SLC35E4, ZFP36L1, OR4K2, CDRT15P3, OTUD1, DMAP1, IGF1R, ZNF37A, KRTAP10-12, CCDC124, CCDC24, NUMBL, ZNHIT6, STX17,
SLC5A3, HMG20A, SLC30A5, CRLS1, DNAJC9, DLG5, CHLSN, PINX1, MLLT1, MRAS, YWHAH-AS1, TMEM38A, NMT2, MSRB1, PPARG, RPL18A, EHD4, NFATC3, ACSL3, MNMIP1, TNFAIP1, HYAL2, ZDHHC6, C1orf52, GTF3C2,
ACTB, VRK2, SATL1, CHAF1A, BUD13, SEC63, PARK7, NUP62, NXPH3, KCNH3, LAMA5, XIAP, C1S, ARHGAP27, GPR153, ATP6V0B, MYO5A, MIR548W, NOTCH2NLA, RHOD, DENR, ACTN3, FAM106C, C3orf52, POLR1D,
LOC150776, IFNW1, LOC100289495, PROSER2, CAV1, TIRAP, ELOVL1, SPNS1, CHCHD5, GAB1, TCEA3, VMO1, HOMER3, ESPN, OSGEPL1, FAM227B, BCL7C, KCNG3, MIR4738, PPM1J, ZNF274, EIF4EBP2, HGF, PCDHB11, NPHP4,
ATP6V0D1, MBOAT1, ABHD5, NFRKB, M6PR, NOL4L, MIR3131, CITED2, GPBP1L1, HARBI1, ODAD1, TIPARP, KIF5A, EXOG, GPR17, IQCB1, POLR1A, THRB, GSDME, HDAC11, SLC35C1, CCNP, RIDA, XKR7, CTNND1,
CCDC9B, SPOP, NBR1, GAA, MCM4, TAF3, SYNPO2, CACNA1D, NDUFS6, CAPRIN2, ACOT2, PHF20, SLC26A2, CDIPT, NHERF4, HPDL, KCNT1, ATP7A, ACRV1, GGPS1, PFKFB4, HLX, SLC23A3, BRWD1, SCML2,
MMP16, IGFLR1, C1GALT1, PTPRF, BRI3, SEMA5B, ANO3, BHLHE41, ZZZ3, TMEM44, ZNF638, LINC01588, SESN1, HDAC7, CRLF3, WNT1, WNT7A, SRPK2, ST6GAL1, TCFL5, ZNF22, SLC2A8, CFL1P1, NUDCD3, KIAA1549,
CDKN2A, IL12B, DHX36, OR2D2, ST3GAL2, ACHE, TOX4, SNORD2, FOXL2NB, AFTPH, SMPD3, PEX1, PRKCG, MPV17, PRKDC, SLC6A8, TSPO2, PITX3, CILK1, IRF8, KIF20A, CEBPE, PTPRG, HSD17B14, ZNF530,
SNORD60, FLRT2, PDLIM5, KCNJ11, SBF1, GRK5, MPG, MAPK11, USP12, OMA1, RSKR, CBLN1, NAA20, MIR181C, LINC02716, PER3, INTS2, PRKCZ, TAS1R1, PAPSS2, RMP64, UBE2Q1, NDUFB3, RPP25, CEBPA,
DTD1, IER2, CHRNB4, CELSR3, CORIN, POMT2, RBM38, MIR670, FOXS1, CST3, HDAC5, PRELID2, RGPD5, CRTC2, CMTM7, TMEM140, NCOA2, PPP6R1, OPRL1, IL6R, RAB4A, IMMP2L, ARRB2, SLC35F5, TEDC1,
CDC123, CDK3, NAGLU, TSSC4, PCYT2, DDIT3, MIR92B, GEMIN4, LINC01011, NKIRAS1, INSRR, SEC61A2, NICN1, UBAC2-AS1, IL17RC, RPGR, IL27RA, NUP210, ILF2, STIMATE-MUSTN1, DNMBP, OAT, POC1B, KLHL24, SPRY2,
ATP6V0E2, COG6, NTAQ1, UTP25, BIVM, GNB1L, C3orf49, RAB13, ATAD1, GPR155, NAA80, GHRH, ARID3C, MALAT1, DUSP28, ANXA4, ARIH1, CDC26, MTMR2, CHST11, IKBKE, MEIG1, DACT3, ZNF354B, FAM89B,
CEP85, MYH10, CGN, MIR1237, STX16-NPEPL1, HECTD1, NFKBIB, EXPH5, ASB9P1, LMBRD1, DPP9, ANTXR1, ATG16L1, EPM2A, SGCZ, IREB2, ZBTB34, USF3, CNEP1R1, MAP6, DPY19L3, LOC100132356, PROX1, GTF2H2C_2, TTC7B,
E2F5, KCNN2, ERP29, ZNF416, MORC2-AS1, SOX30, AKR1B15, NEURL2, EP400, CDKN2B-AS1, PYY2, PGAP2, ZNF879, PCSK5, EXOSC8, PIAS4, ANAPC5, ERCC6, POLR2D, MELTF, KIAA1549L, MIR4505, RAB11FIP3, APLN, PRPF8,
AP2M1, ADCK1, LRP11, DBF4, CKB, SAMD4B, NAA15, TAF1B, PRH1-PRR4, ZNF672, POMT1, METTL25B, SENP3-EIF4A1, TOMM20L, MZT2B, P2RY13, ATP5MG, MBOAT2, C1QL4, EEA1, RSRP1, CNOT10, CSTF3, SOCS1, BAD,
AKAP5, MAT2B, PDSS2, RPS19, PSMD14, MIR1245B, SGF29, HACD2, PRR12, NMU, SNORD29, TMEM221, RPIA, PEAK1, PKIG, KLF7, GLIPR1L2, RMND5A, CIMIP2C, UBE2D1, ZNF33A, MDC1, FAM3C, ZSWIM7, MCIDAS,
CCNL2, TRPM7, HPD, CASKIN2, EGLN2, SLC22A8, PHETA2, SLC33A1, TMEM150C, GPR148, SAMD11, ATP5F1D, NUP133, IQCK, AKR1E2, SETD3, MIR31HG, FAM222A, PIGH, KAT2B, FAM20B, SH3YL1, CLCF1, POLE4, UQCRC1,
ASAH1, LRRTM3, ARPC1A, CCL27, MTHFS, RBM34, MTRF1L, WDR90, PMS2P4, TARBP2, CRPPA, SLC30A1, GPR37L1, TMCO1, GPR156, MOB1A, TET1, HAUS7, PLOD2, THEM6, FLJ30679, GPX8, TRAIP, EYA3, PGLS,
FTSJ1, TEX264, LIME1, CYB5B, SERPIND1, PSD3, LPA, DHRS4-AS1, HMSD, CORO2B, CYS1, ZNF554, SDHAP1, NDRG3, UBE2Z, NUSAP1, SLC33A2, MEOX2, SAXO6, SNAI2, E4F1, LPCAT2, BYSL, TRIM52, FKBPL,
ETAA1, H3C8, SERPINH1, FIGLA, SNX7, DDX52, PSMG4, BTN2A3P, JMJD6, ATP1B3, ATP5ME, AHNAK, SNORD1C, CFAP73, ZNF503-AS1, ZNF783, PCBP1, SELENON, THYN1, B4GALT1, CCDC83, ARFGAP2, SCARNA20, CDKN3, LIN7B,
NT5DC1, EPOP, ETV6, PHOSPHO2, KDELR3, TMEM144, LYN, COG2, COQ9, MYH16, PLXND1, TSHR, DIRC3, ZNF76, APOE, IQCN, FAM24B, SSTR1, RBM26-AS1, ANKRD63, PAQR8, KRIT1, KCNK15, ZC3H14, MVP,
MST1, TMEM64, LOC643542, LSM11, FIG4, CTHRC1, CLDN2, BRSK2, ADAM22, CDH22, MARK2, ASIC1, KREMEN1, SPRYD7, LAMTOR2, LINGO1, ZBTB48, TRIM68, RBM46, CIB1, GGA1, PCDHGB1, IRF9, CAAP1, MIR3925,
METTL5, NOP14, MKNK1, KCNJ18, TRIM14, LOC100128076, BAP1, ADAMTSL5, ADRB3, POLR2F, PSENEN, RAB2B, MAD2L1, MIR646HG, SDCBP2, PDXDC1, IGFBP6, ADSS1, MTMR9LP, FAM225B, AADAT, JTB, APOO, H2AC8, IGF2BP1,
IL1RAP, FOXK1, MTDH, CSDE1, ANTXR2, SOCS3, TRIM67, SYCE3, TRIM23, ARHGEF26, TOMM7, SNORD124, ARFGEF2, FAM20A, SMC1B, SMPD2, WDFY2, ADAM12, F10, GALE, KDM4B, AMT, SCUBE2, DNAJC22, SMYD5,
NT5DC2, PPP3CA, CHST13, CFDP1, SULT2A1, ANKRD36, MREG, ABCD2, IL4I1, NFE2L1, MAFG, NSUN2, PRRT1, RNU12, CSTF1, HOXA10, STRIP2, ALDH1A2, MTARC1, SSH2, MOB1B, DUSP23, SDF4, SGSM2, ENOSF1,
ARID4A, CREB1, ERCC4, ZNF544, RAB33B, ZNF697, BRAT1, GFM1, DGCR6, HRCT1, SLIT1, PPP1R36, ASB1, APC, RBM12B, TSKS, FKBP4, ITPRID2, MYSM1, KCNQ3, SC5D, ZHX1, LRATD2, CTTNBP2NL, FES,
NR4A3, RHBDF2, ULBP3, TERC, MIR365A, EXOC3L4, COMMD7, OARD1, TATDN1, NAA16, KMT2E, EXOSC6, EIF2B2, FGFR1, MGARP, LOC100192426, MCF2L2, CAND1, FOXP4, KCNK12, PLCG1, SLIRP-OT1, BMS1, LINC00475, HOXA9,
AP1S3, THBS1, CCDC73, CREBRF, TLR10, HBEGF, DDAH1, RBM12, LYPD6B, MARCHF5, DROSHA, TRIM3, SFXN4, FAM151B, BICDL3P, PGPEP1, NR2E1, RPL32, CBX4, FAM167A, KIAA0040, ZBBX, PI4K2B, TPH2, LIN54,
ARRB1, ZFC3H1, TSPEAR, KIF27, PGLYRP4, MORN3, ZC3H6, TNFRSF13C, CA14, GUSBP5, MADD, GON7, C1orf174, BAK1, RELN, ZNF781, MYCNOS, DENND2B, MYORG, ZNF202, TAF6L, MIR937, TBCE, SYTL4, FGF9,
ZNF197, AGPAT5, CELSR1, MTOR, BDNF-AS, DYNC2H1, BMP7, IWS1, HYCC2, OS9, RWDD4, VWCE, PNPLA3, SYT7, CDC20, SPECC1L, P2RY2, LOC729966, ALDH2, LAMC1, RPL23A, PEX2, ELF5, SAMD4A, MICAL2,
RNASE1, ABHD8, HINT1, PLCXD2, WDR31, SPSB2, MIR130A, PSMC5, PPP1R14B, MXD1, HMGCLL1, CBY1, GALNT6, GGT1, TRIP10, NOL7, DGKA, ARRDC3, NIT1, EBF2, IFNAR2, TP53BP2, MPC1, RIMS1, MIR636,
KCTD18, PNPLA4, LRRN4, TCAF2, ZNF511, CD274, VNN3P, PPFIBP1, C1orf50, BICC1, PLEKHA2, AXIN1, CCDC66, TMTC2, SLC25A10, NEDD4L, RPL18, CAST, RPGRIP1L, SND1, PAFAH2, SLC34A1, PAF1, DENND3, STEAP2,
POLD4, MIR4531, INTS14, AMER3, RBM7, IFI27L2, TMEM216, SNORD74, PEDS1, KRT8P41, LPIN3, SMG7-AS1, LOC100507140, TTC7A, C15orf40, ACSM1, CDC42EP2, CKLF, NTNG1, ARL2BP, JCAD, VCF1, PLEKHD1, FADS3, SRM,
YTHDC2, PDE11A, CYP1A1, RHOV, NRGN, SRSF10, AP2A2, CDNF, ARID5B, CTCF, BCAP29, C14orf119, AGMAT, FAM193B, RTL9, EML5, NABP2, ERN1, CCDC110, GSK3A, NCMAP, EVI5L, IGF2BP3, MAGEH1, NXNL2,
RBM15B, TMOD4, SLC25A38, PCDHGB4, APOB, ANKRD42, PLEKHG4, SSBP1, F2RL1, ITGA9, TMEM161B, PRRT4, CNTNAP1, PRDX2, LAMC3, MRPS11, SRGAP3, SLC6A17, CTBP1, PRKD2, KRABD5, COMMD2, ACTG1, CORO1C, ADAM19,
MIR4683, PTK2, RABEP2, NAT14, ZNF778, ITGA10, PLXNA4, TUFT1, GLP2R, DKKL1, ACTL6A, MGC45800, CHAC1, PROSER1, GATA6, CPNE1, CDC20B, PCBP1-AS1, THAP11, BLTP2, ZNF34, RASSF1, HM13, ZNF480, GSTO1,
SLC25A42, DESI2, PIP5K1C, RPL39, UCHL3, DIP2B, SELENOH, TBC1D22B, MIR93, BANP, TSNAXIP1, RNF224, AFDN-DT, NMB, KMT2D, KIFC2, RARRES1, YOD1, ZMYM6, C21orf58, SEC24B-AS1, MYCBP, ZNF48, ZNF292, TFAP2C,
HDHD3, HSPA4L, LOC284009, BZW1, LOC728752, CLCNKB, FCGBP, PRR14, NRG2, DOCK6, LHFPL6, NSG2, ZNF787, FAM184A, PYGB, DDX21, CWC27, LOC285626, ISG20L2, POLDIP3, MEAK7, GCA, FKBP3, NME9, CLDN4,
KDM1A, YWHAQ, CD2AP, IGF2BP2, TMC4, CACHD1, RCOR3, SLC22A3, PPAT, SUGT1P3, SPEN, SBDS, SLC67A1-AS, ARMCX6, TTLL3, SNHG20, TRIP4, AIF1L, CREM, CASK, CEACAM6, LPAR1, ZNF248, CPNE5, ZMYND10,
ZNF282, FREM2, HARS1, AP3M2, ITLN1, MTNAP1, MRPL23, ICE2, GPT2, FXYD3, MRPS5, EPB41L4B, CTDSPL2, MSH6, OR3A1, KLF14, DYRK3, NIPSNAP3B, FBH1, CSNK2A2, CCDC63, CETN3, NLK, FRS3, GMFB,
YPEL5, MIR4461, PSAP, SELL, CTSC, RSPRY1, POLR1G, CDKL4, CCDC69, TTC32, HMGA1, FAM216A, ETFRF1, GEM, CEBPB, ZNF184, OSGIN1, DYNLT2, YJEFN3, MIR3158-2, TRAM1, BROX, DSTN, LYSET, STAG3L2,
SMCR5, ZC3HAV1, PRECSIT, SUCO, ELFN1, GALNT3, DNAAF1, PROS1, BOD1L1, RASGRF2, CTNNB1, RGL2, ACADVL, SPICE1, MTIF3, HSPB1, SLC25A4, ZNF250, GBX2, HYDIN, INO80B-WBP1, TPM4, C12orf60, MIR2276, ANKRD49,
BAX, SPIDR, SPG7, SNORA17A, PCOTH, PDCD4, POU4F1, ZNF878, NME2, MIR17, ALKBH1, MIR4734, RUSC1-AS1, MIF4GD, ASNS, CASD1, MED21, WDR82, SLC25A45, CATSPERZ, NSMCE4A, LSMEM1, PYGO2, FASN, DYRK2,
MARK1, RASAL2, ANAPC2, RORC, DOCK5, NFIB, AOC2, PRICKLE1, SNRPD2, EPRS1, NAAA, SQOR, IFT52, SNAP25, RWDD1, OTUD7B, CCL1, FAM124A, XKR9, BRCA1, FGF2, KLHL27, RBM47, SYNGR4, LINC01963,
NAPA, SYT12, FNTA, ZNF652, CEP120, HDAC9, ACOX2, CDC42SE1, XRN2, ELMO2, ERBB3, DRD3, ELAPOR2, SAP130, TYW1B, ACBD5, PNPO, TMEM121, NDUFB11, GABPB2, ZFP36, METTL2A, ARMC12, BAZ1A, GRIN3A,
CALB2, MIR196B, PPP1R14C, IKBIP, PCDH8, GNPDA2, HIF1A, TDP2, KEL, METTL15, SPRYD3, MRPS6, TNFAIP2, XYLB, TESC, SYNM, BRPF3, MISO1, DCBLD1, RNASEH2A, SNORD12C, HSPA14, RASSF8, LRRC3, ENTPD6,
BLTP3A, RABGEF1, CREBZF, RPL24, CRCP, SOFU1, COX7A2L, ZFP91, GLTP, P4HA2, KCNE1, MIR3614, PAQR4, CPNE8, RAB14, MBNL3, MIR2277, EXD3, TMEM223, SNX18, COA6, LINC00466, MRPL42, SORL1, SYNE4,
ACOX1, NPPB, CASP9, NADK2, TBC1D10B, TRPC4AP, TMEM33, PCDHGA6, RASL11A, BTD, BICDL1, TIMM8B, DLK2, COX6A1, NECTIN3, CDCA8, BBS5, DISP2, ZNF385A, RNF122, STRADB, C1QC, DNASE1, TRMT10B, SAXO4,
CLTB, SLC26A11, DAAM1, FKBP11, PRORSD1P, FGFBP2, SCAF4, MIR4649, SNHG11, UEVLD, MARCHF9, SMPD4, CAMLG, ZBTB11, LOC100270804, ADRB2, SLC15A1, TM7SF2, VBP1, LHX2, TOB2P1, NOL9, UBE3A, ZNF526, FKBP1A-SDCBP2,
AFMID, FGFR4, LOC93622, CCDC93, PIGO, STAM2, MCTP1, UPK3A, TCEA2, NIFK, LCA5L, CABCOCO1, CCDC85C, SLC16A14, RIMS3, TWF1, CRY2, PRIMPOL, RNF139, CRYGN, RALGAPB, GMIP, UPF1, WIPI2, BAZ1B,
RC3H2, MAFG-AS1, RERG, MACF1, SLC7A1, ANKRD6, MCEE, ANKRD18DP, TASOR2, PCDHB10, DNAJC16, MAPKAPK3, DEFB1, SOWAHD, ANXA11, CCT4, EPB41L4A, DHX29, INSR, PARPBP, RPS10, TRIM4, ARID3A, SNORD75, UBA6,
UBTF, RBM48, EIF3J, DUSP10, SQSTM1, ALDH3B1, MAP6D1, ZNF134, CAB39L, PRKAG2, STYXL1, ENPP4, RBL1, MAP3K20, MRPL14, SMIM5, CYB561D2, GPRIN1, ULK3, ZNF706, PAG1, CFAP206, SMARCC2, SNX11, TANGO2,
EPHB3, MYG1, CCND1, AMZ1, CHST7, TMED3, RGL3, MIR1225, LMBR1L, ITGB4, FUT2BP, RBMS3, LOC100505478, ACCS, RAD54B, GXYLT1, GTPBP10, POU5F2, MFSD11, SUSD2, NUP205, ANXA2P2, SRD5A1, RPL7A, PSMA3-AS1,
ATXN7L1, NEURL1B, APOL5, ARHGAP31, DESI1, RLIM, TIMCC, ZNF620, FRMD6-AS1, ATOSB, H2AX, DEPP1, LOC400927, SERPINE1, BCKDHB, ATP6V0E1, SRSF2, MLLT3, FNBP1, SDHAP3, ZFTRAF1, C10orf95, PLXDC1, SOHLH1, SLC2A4RG,
GALNT18, QPCT, COL2A1, C1RL-AS1, YWHAG, ABHD3, SLMO2-ATP5E, COQ10B, CDC42EP4, OR51Q1, CADM1, MIR4664, NEURL1, SPG11, NAA38, SYNGR1, CARS2, UBIAD1, U2AF2, CD22, STX16, GSDMB, TBR1, LARP1B, P2RY1,
SPRY1, NRXN2, MAPK8, SPSB4, BPGM, ABLIM3, ESAM, TRAPPC2L, SLC12A2, RTP3, PRSS23, C6orf132, KIF16B, MYLIP, MPP2, EFNA4, GCLC, BNIP3L, TAC4, KHDC4, VEZF1, MIR192, BIRC2, ADSL, ALG10B,
ARPC5, ALYREF, MBD6, GOLIM4, SPRED1, PRKAB1, TMED1, VIM, SORT1, POU2F1, SFN, SLX4IP, NIPAL1, SNAI3, KLK10, ADCY4, B4GALNT1, FOXA3, MND1, BNIP1, ABCC2, LINC00207, ZNF618, LMX1B, UBC,
NCOA6, AGBL5, ALG9, ISOC1, ZFPM1, TSLIG3B, LRP5L, CLCN3, ODC1, TUBGCP4, DBP, PFDN2, UTP3, RGMB, TESMIN, SNORD139, NPHS1, PRKAG1, RPL32P3, SFI1, TSEN15, RGPD8, LRRC75A, ZCCHC3, RPSA,
ATPAF2, ANK2, GRIN2D, HOMER1, PPP1R26, CATSPERG, AZIN1, PRAC2, CDCA3, SLAIN1, SLC9A7P1, MIR1250, INTS15, FBXO43, VWA2, TRAPPC12, VDAC1, ATP6V1D, NUDT16, NKAIN2, ANO1, FABP1, SARS2, IL19, SIAH2,
HSD17B4, ITGA6, TMEFF1, PPP2R2A, CDK6, RASAL1, ATP9A, TDG, DARS1, PPRC1, NDUFS8, SNX17, ABCE1, RNF24, NOTUM, SMIM13, CDK20, RBBP5, SNCB, SLC37A3, PPP2CA, GTPBP4, EHBP1, HYCC1, NAE1,
CKLF-CMTM1, ABCA3, SLC9D1, MAFF, ABCB8, NT5C1A, DUSP2, BLOC1S3, PHLDB1, CCNF, SLC5A10, ADPRS, MIR10A, NMRK1, MIR614, WDR20, TCP11L2, SLC34A2, GSTP1, RO60, MANEA, FADS1, KDELR1, MRPL58, SEZ6L2,
GABRA5, CBLC, HMGCS1, FYB2, TNKS, FTCDNL1, CYP2W1, RAD51L3-RFFL, SHBG, FIBP, ABHD18, KLHL15, ASAP3, LOC148709, LYRM9, CHCHD4, ADRA1A, PPP1R9B, H2AC21, SURF1, POLDIP2, FCHSD1, ZNF703, WDR70, CALCOCO2,
ANKRD13D, EPS8L2, CMTM4, POLR1F, TMEM158, MAOA, CECR3, VPS35, TRIM11, POPDC3, ZNF77, SLC39A1, ZNF512, PIGB, NSL1, ZNF585A, SH2D4A, PDIA6, EXOSC3, ME3, C16orf95, ALS2, SNTG1, STIMATE, PHF19,
KLHDC8B, MVD, BTC, B3GAT3, SFR1, AGO1, BMF, CCNYL1, AVPI1, KHDRBS3, OSTF1, LINC00526, KPNB1, MAN2A2, AARSD1, COX4I1, RHOQ, MON1A, ABTB3, TTC5, CAPN15, C12orf56, MINPP1, TNIP2, PSMD1,
ZNF385D, ZC4H2, STUB1, FUBP1, BACE2, FABP5, TBCB, TRAF1, RPL36AL, DUSP18, UQCRB, DTL, NXF1, LHFPL2, FNDC3B, PSKH1, RNF114, GPR35, PARP14, SSRP1, QTMAN, RNPEP, TEN1-CDK3, DCAF17, SLC26A10P,
C1R, C11orf86, NHSL1-AS1, SLC67A1, ITGA1, SCO1, GTF2E2, TM2D3, MIR3196, LRWD1, VGLL2, CEP135, AQR, NCOA5, ATP1B1, SCN8A, THAP10, TBC1D2, PRPF40A, LRRC3C, NPR1, RPL10A, OSBPL6, ARL6IP1, ZNF696,
KIAA0232, LRRFIP2, IAH1, TST, GPR160, CELF5, CDADC1, KRTAP7-1, HAO2, SCYL1, RNF7, PPM1K, NDUFC1, COMT, EPHB6, UBE2QL1, GOLPH3, ZDHHC18, RFFL, SLC9B2, PLSCR3, CSRNP3, CYTH4, ZSWIM8, MAK16,
MIR3651, PTH2R, ATP5MK, OTX1, DLEC1, RAP2C, MIR4426, HNF1B, PCNT, VPS28, ZDHHC23, RNF144A, ZNF841, LZTR1, ISYNA1, NXN, CASTOR3P, METRNL, MIR4797, APMAP, INSM2, PRXL2A, CAPRIN1, MYPOP, CENPA,
UCP2, FRMD3, IRAK1BP1, PPP3R1, NPAS2, LAMC2, THSD7A, SOX9, FBXO42, LOC100128239, VIT, IL17RB, LCLAT1, MED19, MAPT, C20orf96, TSLIG3C, PTPN11, MIR449A, ING2, ANKRD20A11P, GIN1, COX7B, HSF2, FBXL9P,
OTUB1, SNORD83A, PIM1, HOOK2, HBP1, RABL6, WRAP73, ADAM9, NTF4, C10orf88, FLRT3, RIC8B, NFATC4, PAX5, RHOBTB3, FEM1B, TRAF6, OTOR, API5, TUBA4A, SFRP5, TUBGCP5, B3GALT4, DDX19B, PTPRK,
LOC374443, SV2B, SNORA84, GAMT, EDN1, ORC2, ACY1, PCK2, RAB32, SGPP1, ZNF566, ICA1L, MIR4645, JARID2, SPTLC3, BAIAP2L1, MIR20A, CFLAR, SNAR-G2, RACK1, ST8SIA1, RDH5, NCR3LG1, PIK3R2, MRPS30,
LINC01621, GRWD1, LONRF3, NDUFA8, CREB3, RUBCNL, ATF1, SPR, PGCKA1, LOC100130417, RNF43, EDEM2, MRGBP, GDPD1, TMEM106C, TMEM263, ITLN2, DCUN1D2, YDJC, SDHAF2, MANF, MRGPRX4, SP2, KYNU, HR,
TAF1C, ZNF2, DENND10, RPS5, ZNF843, CASP8, MERTK, ZSCAN25, TRAPPC10, RPL26, GINM1, GRIN2C, CPNE4, SDC1, RPP25L, GRB2, HAPLN1, GDPD5, MEIS1, CDX2, PCGF6, CDC50B, TATDN3, HNRNPDL, DDX27,
BTRC, COX8A, ARF6, SLC24A3, LOC100505622, ABHD4, ATXN1L, HOXC13, TK1, CCDC107, SLC60A1, CCNA2, SCGB1C1, PEX11A, TTYH2, NEK7, LOC100128531, PPFIA1, LRRC32, TMEM272, OCRL, SACK1H, CEACAM8, PYM1, AP5M1,
SNORD95, KLRG2, TMEM63C, FUCA2, TOX3, CUL5, CES1, ACTR8, SLC16A1, PELI1, PFKFB2, COA3, OBI1, MYNN, CXADR, PAPSS1, PCGEM1, LMOD3, NXT1, TMEM145, TRIM17, MCRS1, TEKT4, FOXL2, AKAP1,
FFAR1, MIR4782, ZFP30, ORC6, SLC25A44, ABHD14B, RTN3, TMEM128, LINC03040, RTCB, LRRC34, AZI2, DHX8, VPS13C, TMEM121B, LOC100130987, HGSNAT, CRYBB2P1, USP5, FAM171B, XPO1, DRC3, LYPD6, DYNLL2, GOPC,
HEPACAM2, MIR4266, DIS3, B3GALT6, PSMB8, MBD3, TLL2, TIGD1, PIERCE1, GALNT16, INPP5F, EPOR, MPHOSPH10, RLF, NDUFB9, WDR62, ODAD4, NCKIPSD, CAD, GSS, MIR3665, SMIM11, SAAL1, ZNF165, CLMB,
TLCD3B, UVRAG, FAM66B, TCHP, MEGF11, PHF1, BICD2, WARS2, RPL38, UQCC2, IRAG1-AS1, ZNF3, SLC38A11, CNOT4, PPBPP2, CES3, MED29, NT5C, CASC3, ZNF853, H3-3A, SH3RF3, IKZF2, GDNF, AIG1,
SEMA5A, SNW1, TMEM41B, CHRNA5, AGAP1, RPS26, SMG7, SORBS3, HSP90AA1, MED20, ERGIC3, SLC4A2, KDM5A, KCNJ2, SECISBP2L, GPX1, ZNF775, CDK2AP2, LAPTM4B, CFAP20, ELP3, STIP1, HPGD, AGAP3, APOA5,
CCDC39, BNIP2, SIPA1, CLPTM1L, CTNNA3, RAB1B, NDUFAF3, ANKRD37, GRPR, BMPR1B, TIGD6, INIP, WDR18, NDNF, SPRED2, SPPL3, NKAPD1, MYCBPAP, SF1, ATP5MC2, LAD1, NR2F1, C4orf46, SNORD31, SGPL1,
ATG4D, HILPDA, MRPL54, FAM177B, MC3R, CBR4, ERAP1, TCAIM, ANKH, DUSP3, MLEC, KNL1, OSBPL7, HCRTR1, CORO2A, FAM149B1, VTI1A, MUM1, SAE1, CLSTN2, CYP2U1, FAM110A, ZMIZ2, PDE3A, GDAP2,
LY6E, WAPL, GLI1, PREP, LRRC36, ING1, AP5S1, TTBK2, DEPDC7, ADIRF, PCDHA4, LSM14A, EPHX1, WDR45, NRCAM, ZC2HC1A, NUDT6, IRGM, MIDEAS, SPMIP4, DAAM2, GDF10, MIR4754, PRDM10-DT, NOP53,
WDFY3-AS2, LOC100630923, GPN3, MIR4540, BCAS4, AMN1, FBXO48, MIR708, ZFP14, HDDC3, MIR4779, IGDCC4, EGFEM1P, SEMA3G, SLC38A4, TMEM205, MGRN1, SUGCT, EPPIN-WFDC6, CYP3A7, ALPL, GPR161, GUCY2EP, USP47, NR2F2,
BACC1, TBX21, YLPM1, STARD7, MAML2, TWSG1, DHDH, CEP57, CLSTN3, HPS5, MCM3, H3C2, KCND2, ARSJ, ENDOD1, MARVELD2, CCDC88C, TOP6BL, LINC00612, KIF13A, BMPR2, SFRP4, MIR129-1, MDM2, DNAJB12,
BHLHE40, SRSF9, MBD5, KAAG1, MIR4521, NDUFC2-KCTD14, PES1, MIR3193, TOP1, SH3GL1, ANGPTL5, MIR148B, PLAUR, HSD11B2, FAM225A, ZNF383, H3P6, FBXO47, CAPNS1, RANBP1, PLCE1, PPP4R3B, SAV1, HACE1, EHD2,
ARSK, SLAIN2, TIMM22, SURF4, COX6C, ADAMTSL4, GPR137C, SERPINE2, CYFIP2, CARD9, SLC25A48, SNAR-H, PSG3, TMEM80, SLC38A2, NFS1, EMILIN3, LINC00229, TNFAIP8L2-SCNM1, ISCU, MTIF2, GDF5, RNF138P1, CFAP299, LHFPL7,
KLHL13, ARHGAP4, CCDC127, LRRC59, CDH1, LOC646938, VPS54, CTIF, MIR4253, SCAF8, TMEM170A, ZNF664, SH3GLB2, EML2, KANK1, GPSM2, GARS1, TAB1, ACAD10, TTC21B, DNM1, MKS1, ZGRF1, AHCYL1, C6orf89,
PRMT7, FAM167B, DDHD1, CARHSP1, REEP6, KIF3A, EMSY, KCNMB4, CREG2, MIR4712, KCNJ8, PCNX1, HGFAC, TGFB3, ZNF70, SLC31A2, ETS2, FEN1, SOST, ZDHHC22, PCDHA8, SAT1, TRPC4, RCOR1, MANSC1,
NUFIP1, RANBP10, FANK1, TPX2, PLEKHA5, WASHC4, TMPRSS9, GSE1, MED11, EIF3G, TOMM6, LDHC, PPY2P, MCF2L, RINT1, IFT27, RAC3, ZNF7, GEMIN7, STRA8, LOC100506746, SRSF8, DEFB132, THOC1, JAGN1,
KAT6A, NUP210P1, HIBADH, EPGN, TRPV2, EEF1AKMT2, ABCA2, CEP192, ZNRD2, RBM10, H4C4, FZD8, LOC283731, MIR4783, PSCA, MAPK9, TRIR, PEG10, OR4N2, ALDH1L2, CCDC144CP, GPR150, PRKCE, TRAF4, ITM2B,
SPHK1, CLU, LNX2, RPS27A, HEXIM1, CBY3, ST14, CYP26A1
